# PMC5364060-NIHMS808256-supplement-supp table1.xlsx-LG1 Pathways Down - Genes-Apoptosis

Organism: Homo sapiens
Source: Enrichr library Rummagene signatures
Set type: gene sets mined from supplementary tables of open-access papers
Resource: https://rummagene.com/

Labelled down (61):
- ANKH (ANKH inorganic pyrophosphate transport regulator)
- ANXA1 (annexin A1)
- AVPR1A (arginine vasopressin receptor 1A)
- BAX (BCL2 associated X, apoptosis regulator)
- BCL2L1 (BCL2 like 1)
- BCL2L11 (BCL2 like 11)
- BIK (BCL2 interacting killer)
- BTG2 (BTG anti-proliferation factor 2)
- BTG3 (BTG anti-proliferation factor 3)
- CASP1 (caspase 1)
- CASP3 (caspase 3)
- CASP4 (caspase 4)
- CASP5 (caspase 5)
- CASP6 (caspase 6)
- CASP7 (caspase 7)
- CASP8 (caspase 8)
- CCND2 (cyclin D2)
- CDC25B (cell division cycle 25B)
- CDK2 (cyclin dependent kinase 2)
- CDKN1A (cyclin dependent kinase inhibitor 1A)
- CDKN1B (cyclin dependent kinase inhibitor 1B)
- CFLAR (CASP8 and FADD like apoptosis regulator)
- CLU (clusterin)
- CREBBP (CREB binding lysine acetyltransferase)
- DAP (death associated protein)
- DCN (decorin)
- EBP (EBP cholestenol delta-isomerase)
- ERBB2 (erb-b2 receptor tyrosine kinase 2)
- ERBB3 (erb-b2 receptor tyrosine kinase 3)
- FDXR (ferredoxin reductase)
- FEZ1 (fasciculation and elongation protein zeta 1)
- GADD45A (growth arrest and DNA damage inducible alpha)
- GCH1 (GTP cyclohydrolase 1)
- GPX3 (glutathione peroxidase 3)
- GPX4 (glutathione peroxidase 4)
- GSR (glutathione-disulfide reductase)
- H1-0 (H1.0 linker histone)
- HMGB2 (high mobility group box 2)
- HMOX1 (heme oxygenase 1)
- HSPB1 (heat shock protein family B (small) member 1)
- IER3 (immediate early response 3)
- IFITM2 (interferon induced transmembrane protein 2)
- IFITM3 (interferon induced transmembrane protein 3)
- JUN (Jun proto-oncogene, AP-1 transcription factor subunit)
- KRT18 (keratin 18)
- NEFH (neurofilament heavy chain)
- PDCD4 (programmed cell death 4)
- PMAIP1 (phorbol-12-myristate-13-acetate-induced protein 1)
- PRF1 (perforin 1)
- PSEN1 (presenilin 1)
- RARA (retinoic acid receptor alpha)
- RELA (RELA proto-oncogene, NF-kB subunit)
- RETSAT (retinol saturase)
- SLC20A1 (solute carrier family 20 member 1)
- SPTAN1 (spectrin alpha, non-erythrocytic 1)
- SQSTM1 (sequestosome 1)
- TGFBR3 (transforming growth factor beta receptor 3)
- TNF (tumor necrosis factor)
- TOP2A (DNA topoisomerase II alpha)
- TSPO (translocator protein)
- WEE1 (WEE1 G2 checkpoint kinase)

Study: PMC5364060
